peptide cross-linking via chondroitin 4-sulfate glycosaminoglycan (GO:0019800)
Mus musculus, miEAA, GO Annotations indirect mature

microRNAs (20):
- mmu-miR-467f
- mmu-miR-3080-3p
- mmu-miR-136-5p
- mmu-miR-377-3p
- mmu-miR-692
- mmu-miR-410-3p
- mmu-miR-466o-3p
- mmu-miR-223-3p
- mmu-miR-541-5p
- mmu-miR-669c-3p
- mmu-miR-698-3p
- mmu-miR-466f-3p
- mmu-miR-340-5p
- mmu-miR-466m-3p
- mmu-miR-344e-3p
- mmu-miR-3071-5p
- mmu-miR-466q
- mmu-miR-344d-3p
- mmu-miR-26a-5p
- mmu-miR-342-3p
